KN-62
Homo sapiens, DSigDB

Evidence: Therapeutic Target Database

Inhibitor (15):
AKT1, AKT2, AKT3, CHEK1, LCK, MAPK1, MAPK11, MAPK12, MAPK14, MAPK8, P2RX7, PRKCA, ROCK1, RPS6KB1, SGK1
